# induced chromosome breakage

Organism: Mus musculus (genes given as human orthologs)
Source: Harmonizome dataset MPO Gene-Phenotype Associations
Set type: phenotype
Association: gene-phenotype associations from phenotyping studies of knockout mice
Measurement: association by various assays depending on phenotype

chromosome breakage following treatment with a DNA-damaging agent (Mammalian Phenotype Ontology, MP_0004030)

Genes (19):
- SLX4 (SLX4 structure-specific endonuclease subunit)
- FANCA (FA complementation group A)
- MCM4 (minichromosome maintenance complex component 4)
- PARP1 (poly(ADP-ribose) polymerase 1)
- ATR (ATR checkpoint kinase)
- FANCG (FA complementation group G)
- HUS1 (HUS1 checkpoint clamp component)
- MRE11 (MRE11 double strand break repair nuclease)
- SLX1A (structure-specific endonuclease subunit SLX1A)
- MYC (MYC proto-oncogene, bHLH transcription factor)
- TYR (tyrosinase)
- TP53BP1 (tumor protein p53 binding protein 1)
- USP1 (ubiquitin specific peptidase 1)
- FANCC (FA complementation group C)
- RNF8 (ring finger protein 8)
- MCPH1 (microcephalin 1)
- DCLRE1C (DNA cross-link repair 1C)
- LIG4 (DNA ligase 4)
- PARP2 (poly(ADP-ribose) polymerase 2)

Link: http://www.informatics.jax.org/searches/Phat.cgi?id=MP:0004030
